Signature: Viral_Delpuech02_21genes
Species: Homo sapiens
Database: GeneSigDB
Description: Table 4 Genes specifically regulated in HCC developed on cirrhotic or non cirrhotic tissue* *Genes specifically modified (chi^2 test) in more than 30% of the comparisons. **Genes modulated in more than 50% of the comparisons.
Tissue: Viral
Study organism: Human
Platform: RT-PCR
Source paper: PMID 11973655, Table41

Genes (18):
AOX1, ARHGAP4, COL6A1, CTNNA1, CTNNB1, GNAI1, GRB2, HINT1, IGFBP2, IGHM, IL1RN, KRT8, LDHA, MAPK9, NME4, SHB, SLC25A5, ST13
